Organism: Mus musculus
Source: Gene Ontology annotations
Aspect: biological process
Evidence codes: IMP mutant phenotype; ISO sequence orthology

Genes annotated directly (2):
- Lyn (Lyn proto-oncogene, Src family tyrosine kinase): involved in, IMP PMID:11672542
- Nme1 (NME/NM23 nucleoside diphosphate kinase 1): involved in, ISO

Further genes annotated to more specific terms (57):
Ptpn2, Tcta, Gpr137, Cartpt, Hoxa7, Pik3r1, Zfpm1, Mafb, C1qc, Stac2, Tjp2, Tmem178, Ubash3b, Zbtb46, Rab44, Inpp4b, Cdk6, Ctnnb1, Inpp5d, Lrrc17, Fstl3, Pias3, Il4, Cldn18, Tob2,
Gata2, Runx1, Tnfaip6, Rara, Fbn1, Apcs, Gpr55, Clec2g, Myc, Ifng, Adipoq, Ifnb1, Sfrp1, Nf1, Fbxw7, Cul4a, Gpr68, Trib1, Ltf, Ccl3, Erfe, Prdm16, Ceacam1, Qki, Pilrb1,
Tnfrsf11b, Clec2d, Clec2i, Thoc5, Taok3, Calca, Gpr137b

GO term: negative regulation of myeloid leukocyte differentiation
Any process that stops, prevents, or reduces the frequency, rate, or extent of myeloid leukocyte differentiation.
Identifier: GO:0002762
Synonyms: down regulation of myeloid leukocyte differentiation; down-regulation of myeloid leukocyte differentiation; downregulation of myeloid leukocyte differentiation
Parent terms: is a regulation of myeloid leukocyte differentiation; is a negative regulation of myeloid cell differentiation; is a negative regulation of leukocyte differentiation
Regulates: negatively regulates myeloid leukocyte differentiation
Child terms with annotated genes: negative regulation of granulocyte differentiation (10); negative regulation of macrophage differentiation (8); negative regulation of monocyte differentiation (7); negative regulation of osteoclast differentiation (38); negative regulation of mast cell differentiation (1)
